GO term: positive regulation of hepatocyte growth factor receptor signaling pathway
Species: Macaca mulatta
Database: Gene Ontology annotations
Description: Any process that activates or increases the frequency, rate or extent of hepatocyte growth factor receptor signaling pathway.
Identifier: GO:1902204
Synonyms: activation of HGF receptor signaling pathway; activation of HGF receptor signalling pathway; positive regulation of HGF receptor signaling pathway; positive regulation of HGF receptor signalling pathway; up regulation of hepatocyte growth factor receptor signaling pathway; up regulation of HGF receptor signaling pathway
Parent terms: is a positive regulation of signal transduction; is a regulation of hepatocyte growth factor receptor signaling pathway
Regulates: positively regulates hepatocyte growth factor receptor signaling pathway
Aspect: biological process
Evidence codes: IBA biological aspect of ancestor; IEA electronic annotation

Genes annotated directly (1):
- ESM1 (endothelial cell specific molecule 1): involved in, IBA; IEA
